Organism: Homo sapiens
Source: miEAA, miRTarBase mature

microRNAs (2):
- hsa-miR-34a-5p
- hsa-miR-744-5p

microRNA set: CDAN1
